Disease: nuclear type mitochondrial complex I deficiency 15
Species: Drosophila melanogaster
Database: Alliance of Genome Resources disease annotations
Description: A nuclear type mitochondrial complex I deficiency that has material basis in homozygous or compound heterozygous mutation in the NDUFAF4 gene on chromosome 6q16.1.
Identifier: DOID:0112077
Synonyms: MC1DN15; NDUFAF4-related condition
Parent terms: is a autosomal recessive disease; is a nuclear type mitochondrial complex I deficiency
Evidence codes: IEA electronic annotation

Associated genes (1):
- CG11722 (uncharacterized protein): implicated, CEA (P{TRiP.HM05053}unspecified) PMID:34386730; CEA (P{GD6673}unspecified) PMID:34386730 | implicated via orthology, IEA based on NDUFAF4 (Hsa)
